Set: PMC6163961 F1
Species: Homo sapiens
Database: Enrichr library PFOCR Pathways 2023
Study: PMC6163961
Set type: genes read from a pathway figure of a published paper
Resource: https://pfocr.wikipathways.org/

Genes (9):
- DCC (DCC netrin 1 receptor)
- FADD (Fas associated via death domain)
- FAS (Fas cell surface death receptor)
- TAMALIN (trafficking regulator and scaffold protein tamalin)
- BID (BH3 interacting domain death agonist)
- BAX (BCL2 associated X, apoptosis regulator)
- CAD (carbamoyl-phosphate synthetase 2, aspartate transcarbamylase, and dihydroorotase)
- PPA2 (inorganic pyrophosphatase 2)
- BAD (BCL2 associated agonist of cell death)
